Organism: Mus musculus
Source: Alliance of Genome Resources disease annotations
Evidence codes: IEA electronic annotation

Associated genes (1):
- Ift74 (intraflagellar transport 74): implicated via orthology, IEA based on IFT74 (Hsa)

Disease: Bardet-Biedl syndrome 22
A Bardet-Biedl syndrome that is retinitis pigmentosa, obesity, polydactyly, hypogonadism, and intellectual disability has material basis in compound heterozygous or homozygous mutation in the IFT74 gene on chromosome 9p21.
Identifier: DOID:0081011
Synonyms: BBS22
Parent terms: is a Bardet-Biedl syndrome
